# vesicoureteral reflux

Organism: Caenorhabditis elegans
Source: Alliance of Genome Resources disease annotations
Evidence codes: IEA electronic annotation

A ureteral disease characterized by backward flow of urine from the urinary bladder into the ureter.

Associated genes (4):
- sax-3 (Protein sax-3): implicated via orthology, IEA based on ROBO2 (Hsa)
- daf-2 (Insulin-like receptor subunit beta;Protein kinase domain-containing protein;receptor protein-tyrosine kinase): marker via orthology, IEA based on IGF1R (Hsa)
- let-805 (Fibronectin type-III domain-containing protein;SHOCT domain-containing protein): implicated via orthology, IEA based on TNXB (Hsa)
- C18E9.7 (protein-tyrosine-phosphatase): implicated via orthology, IEA based on TNXB (Hsa)

Further genes annotated to more specific terms (7):
- cri-2 (Putative metalloproteinase inhibitor tag-225)
- dbl-1 (Protein dbl-1)
- egl-38 (Paired box protein 5 homolog)
- hsp-1 (Heat shock protein hsp-1)
- K03B8.6 (uncharacterized protein)
- pax-2 (Paired box protein 2 homolog)
- unc-38 (Acetylcholine receptor subunit alpha-type unc-38)

Identifier: DOID:9620
Synonyms: vesico-ureteral reflux; vesicoureteral reflux 1; VUR; VUR1
Parent terms: is a ureteral disease; is a bladder disease
Child terms with annotated genes: congenital anomalies of the kidney and urinary tract (7)
